# interleukin-6 receptor activity

Organism: Bos taurus
Source: Gene Ontology annotations
Aspect: molecular function
Evidence codes: IBA biological aspect of ancestor; IEA electronic annotation

Combining with interleukin-6 and transmitting the signal from one side of the membrane to the other to initiate a change in cell activity.

Genes annotated directly (2):
- IL6R (interleukin 6 receptor): contributes to, IEA
- IL6ST (interleukin 6 cytokine family signal transducer): contributes to, IBA; IEA

Identifier: GO:0004915
Synonyms: IL-6 receptor activity; IL-6R
Parent terms: is a cytokine receptor activity
